Organism: Homo sapiens
Source: Harmonizome dataset DisGeNET Gene-Disease Associations
Set type: disease
Association: gene-disease associations curated from genetic association studies
Measurement: genetic association by data aggregation from genome-wide association and other genetic association studies

Genes (730):
HLA-A, XPC, PDGFB, DNMT3B, FCGR1A, IRAK1, TGFBR2, UBE2Q2, MMP17, ESS2, IL10, MYC, TRIP13, CCL2, LAT, NOD1, MMP1, RBP4, EDNRB, CTTN, IL18, CCN2, ARTN, MCM7, PTGER4,
SF3B1, TYMP, MAL, DNAJB7, SELENBP1, SMN1, MYD88, TYMS, MRE11, TIMELESS, DDIT3, PDCD1, CXCL8, AGER, RUNX3, TIMP2, EPHX1, EGFR, NCOA1, HSPB1, NDUFA13, SLC7A5, MIF, FGFR2, SNX8,
FOS, RRM1, BCL2L11, DSG1, ATP7B, IQGAP1, PTX3, DHFR, P2RY1, ITGA6, UGT2B17, GRAP2, CASP8, RPS27A, P2RX3, IL4, IGF1R, POLDIP2, DPYD, OBP2A, IL13RA2, CDKN1B, SEC14L2, TGM3, CD24,
SPP1, FOSB, PRXL2A, RAD51, RAD17, ZNF395, FGFR4, CYP2R1, MTOR, ERCC3, PON1, LRIG1, PHF20, SHMT1, TGFA, ABCB4, ERCC1, RAC1, DNASE1L1, RYR2, CDKN2A, POMC, DNMT1, SLC2A1, RARS1,
ACTB, EZH2, HDAC9, MLH1, CD40, ZNF331, TSPAN31, CYGB, SMAD4, ADAM23, CYP2A13, SDC1, G3BP1, NOL4, PAIP2, CYLD, ZNF654, EPHB2, CTLA4, GDF15, PIK3R1, GOLIM4, IFNA2, TNF, REG3A,
ROBO1, AXL, FJX1, NANS, MYBBP1A, GHRL, ZFP36, DCDC2, IL2RA, SPARC, CSF3R, ADH1B, BRCA2, NOTCH1, PDCD4, RHOBTB1, ANXA2, MGMT, RBX1, TIMP3, AKR1A1, ATM, JUND, EPS8, MDM2,
CREBBP, GABPA, PDLIM7, PDE5A, ARHGEF5, COL18A1, ITGB1, SELP, EPCAM, CYP2C9, ERCC5, KLK3, OR10A4, PTPN11, TDP2, PFN2, IGF2, PTPRC, PTTG1IP, ACR, HSPB2, CDC73, MTA3, TLR8, GCLC,
PCBP4, GALR1, COX5A, AGRP, HOPX, MYH9, EIF4EBP1, CHUK, COL1A2, PAG1, MAPK6, RUNX2, P2RY2, MMP8, CDH1, AGT, MAPK12, SRC, IL2, NHS, XPO1, F2RL1, RHBDF1, STAT3, CCR5,
BBC3, MLC1, CSF2, MSH6, STIM1, SLC2A3, MAPKAPK2, SLCO6A1, PPIG, ERCC6, ING4, ALDH1A1, ANXA1, NLRP3, PAK2, SLC43A2, RORA, P2RX2, PTPRT, LGALS1, DEFB103B, HAVCR2, SOX9, GGT1, P2RX6,
STUB1, CYBB, IGF2R, CD34, MAP3K5, SOX11, SLC6A8, MAPK1, MGST1, KCNA5, GNG7, GALR2, PIK3CB, TCHP, CBFA2T2, PAX5, FCGR2A, CBLL2, UGT1A6, EPO, FAT1, IGFBP7, MMP3, FANCD2, MSH2,
ADAM17, PKM, PTHLH, FADD, HOXD10, CLOCK, PDK2, NBN, MELK, IFI27, CDH19, LCN2, TGFB1, ERBB2, BST2, CSMD1, VDR, IKBKB, CISD2, UBC, CNP, KLK2, JAG1, ALDH2, MAPK14,
CDKN3, ZNF703, CPVL, CSF3, RASA2, RAD52, KCNH1, MTHFR, YAP1, TWIST1, REL, NQO1, ARMC9, SMARCA2, DSPP, NAT1, GSTA2, CIP2A, S100A7, POU2F1, CYP2D6, MDM4, CA9, MAPK8, IFNG,
PPP1R12C, INSRR, GALC, CTSB, ELK3, TP73, HLTF, ARHGEF7, BCL2, MYL9, CIB1, PRMT5, ANO1, CYP2C19, GDNF, CD44, TAX1BP1, UVRAG, RNF19A, S100A2, HOOK2, ADAM12, TLR4, PIK3CA, BRCA1,
ARF6, NSD3, KRAS, ING1, PLK3, RAB25, SMUG1, KIF22, NR1H2, GGTLC3, TET2, CNFN, EGF, SLC12A9, FASLG, FCGR3A, PIK3CD, BCL2L1, ADH7, TP63, CD82, CSNK2A1, LOX, HPSE2, PRAME,
TICAM2, IRS1, NEDD8, LONP1, RASSF2, RFC1, MMP7, DCLK1, CYP1B1, TUBE1, SLC6A4, CD247, LCK, GSTM1, DSG3, RBL1, HSP90AA1, KEAP1, SLPI, BRAF, P2RX4, DICER1, GSK3B, CHEK1, AURKA,
SMN2, WEE1, GAL, TXN, FOXP1, MAGED4B, PTK2, CSMD2, RPS9, IL6, CDH11, COX8A, CKMT1A, HAVCR1, AVP, EIF4E, TMED7-TICAM2, NLRP2, PSMA1, MAP3K13, CXCR4, MET, TCF21, PIK3R2, CYP2E1,
CDKN1A, TPI1, BAP1, BDNF, HGF, IQSEC1, MOK, ZBTB32, LIN28A, ALB, TNFRSF10A, IL1B, UGT1A7, MICA, SLC5A5, PKD2, SPRR1A, ABCB1, ALKBH1, IGF1, SEC62, AXIN2, COPS5, JUNB, LDHA,
KMT2A, CYP1A1, NOS2, DCTN6, GSTT1, POSTN, GRN, EIF6, KNG1, GSTM3, XRCC3, IL17A, RAD50, S100A4, RITA1, CDK2AP1, SCO2, PIWIL1, ACVRL1, SKP2, P2RX7, HLA-C, RELB, KRT19, CHRNA3,
ELAVL2, PAWR, ERBB3, CTNNB1, ING3, APEX1, GZMB, ITGA3, VHL, HSPA4, NT5E, CD274, PTGS2, HIF1A, UROD, MYOF, PHEX, HRAS, P2RX5, DAPK1, SPHK1, ENO1, AHSA1, GPX4, TNFRSF10D,
APRT, PALB2, EXTL3, CXCL12, MRC1, CYP2D7, FOXO3, SETDB1, ALOX15B, TMC8, RECQL5, TMED7, PIK3CG, FGFR1, NFE2L2, IL13, EPHB1, LTB, ACKR3, PPP1R3C, TNFRSF9, PPP1R3B, ECE1, GUSB, KMT2C,
UGCG, FGF3, SERPINA1, TMEM97, CKAP4, GPX1, NPEPPS, MMP2, HP, TNFRSF10B, ATF2, HMGA2, LUC7L3, COL11A2, HSPA5, CDK2, TNC, ALOX5, STAT1, STAT5B, SERPINB2, ARHGAP24, PTEN, ERCC2, ALCAM,
F2RL3, SMO, ABCG2, DEK, IL4R, PTGIS, SLC6A2, SERPINE1, GSTM2, CYP2B6, TBPL1, RPE65, SCD, CALCR, TFPI, HDAC4, HSPB3, XRCC2, AKT1, WT1, JUN, MUL1, NUAK1, HPSE, MCL1,
PARP1, DDR1, PCNA, MMP14, MFAP1, RARB, TRPC4, PECAM1, E2F1, RRM2B, CALR, TNFRSF1A, HPGDS, TNFSF10, MYCBPAP, SOCS3, FOXH1, GPX3, CKMT1B, TCF12, MT-ND4, REG3G, PSAT1, DEFB103A, NPC1,
PTPN13, ANKRD36B, CCR7, TFRC, WRAP53, SOAT1, GPR4, TET3, TBC1D9, KIF2A, NTRK2, TAS2R5, MTMR11, SOX2, PRKN, ADH1C, SDCCAG8, NFATC1, ASAH1, SULT1A1, PPP1R13B, CEACAM6, ENTPD1, TP53, TGFBR1,
WWOX, SESN2, COMMD3-BMI1, EGR1, FHIT, XRCC1, SLC23A2, HSPD1, PIM1, BIRC3, STK11, CASP3, AREG, IGFBP5, HSP90B1, PTK2B, MAGED4, CXCL1, LTBR, RASSF1, CASP9, MT-CO2, MAGEA1, EPHA3, ESM1,
BAX, GLB1, PAEP, SESN1, UGT1A1, HOXD11, LY6D, GALNS, PER1, EXO1, MMP10, HK2, NAT2, P2RX1, BIRC5, ST13, ISG20, LILRB1, PIWIL4, PSMD9, MYL2, SLC10A1, ASAP1, ZEB2, STAT5A,
PROS1, MTDH, DOK1, KRT20, CXCL14, TLR3, LIN28B, INSR, CCND1, PLAU, GSTK1, KRT17, TERF2, MUTYH, SH3BP4, KDR, BCL10, ANGPTL4, SEMA4D, CTCF, RAD51C, BSG, CD151, PKN2, ZNRD2,
VEGFA, IGF2BP2, BIRC2, ARID3B, EIF4G1, GSTP1, EPHA2, PPP1R2C, PRMT1, PLAG1, KISS1, PTGES, TRIM63, TAS2R13, CISH, TACSTD2, C1GALT1, RB1, BMI1, TNFAIP2, HLA-DRB4, CPOX, XIAP, ROS1, KDM5B,
NEFL, TRPM7, AR, OPN1LW, CRP, PCP2, SHQ1, MMP9, USP9X, TERT, VHLL, POU5F1, SOD2, TTR, OGG1, CHRNA5, CRK, XRCC5, ING5, ACHE, AIMP2, TNFRSF4, PLAUR, COASY, WIF1,
LTBP3, LAMC2, PDPN, PPP1R1A, AURKB

Gene set: Head And Neck Carcinoma
Link: https://www.disgenet.org/browser/0/1/0/C3887461
